Organism: Rattus norvegicus
Source: Alliance of Genome Resources disease annotations
Evidence codes: IEA electronic annotation

Associated genes (1):
- Cul3 (cullin 3): implicated via orthology, IEA based on CUL3 (Hsa)

Disease: neurodevelopmental disorder with or without autism or seizures
An autosomal dominant intellectual developmental disorder characterized by global developmental delay apparent in infancy, impaired intellectual development, and speech delay. Some patients develop seizures, and may show regression after onset of seizures that has material basis in heterozygous mutation in the CUL3 gene on chromosome 2q36.
Identifier: DOID:0061147
Synonyms: NEDAUS
Parent terms: is a autosomal dominant intellectual developmental disorder; is a syndrome
